# Agenesis of pulmonary vessels

Organism: Homo sapiens
Source: Human Phenotype Ontology gene annotations

A developmental defect characterized by the lack of formation of the pulmonary blood vessels.

Genes with this phenotype in their diseases (1):
- STRA6 (signaling receptor and transporter of retinol STRA6): microphthalmia, syndromic 9 (OMIM:601186)

Identifier: HP:0005311
Synonyms: Absent lung vessels
Parent terms: is a Abnormality of the pulmonary vasculature
